# HEL9217 HAEMATOPOIETIC AND LYMPHOID TISSUE

Organism: Homo sapiens
Source: Enrichr library Cancer Cell Line Encyclopedia
Set type: genes highly expressed in a cancer cell line relative to other lines
Resource: https://portals.broadinstitute.org/ccle/home

Genes (298):
ABCC4 ACKR1 ACRBP ACSBG2 ACSM3 AGPAT4-IT1 AIF1 AKAP19 ALAS2 ALOX12 AMHR2 ANK1 ANKRD35 ANKRD55 AQP10 ARRB1 ART4 ASIC4 ATP12A BCL6B BIN2 BTK C11orf21 C1QTNF9 C3AR1
CA1 CA3 CALHM6 CARD9 CBFA2T3 CCL23 CD2 CD200R1 CD226 CD244 CD300LF CD33 CD36 CD69 CD84 CDH26 CETP CFAP161 CFAP210 CFAP45 CLVS2 CMAS CMTM5 COL2A1 CPA3
CR1L CRISP3 CROCC CRYGD CRYZL1 CST9L CTSW CTTNBP2 CX3CR1 CYP11A1 CYTL1 DEPDC4 DIP2A DMTN DNAAF3 DNMT3B DOK2 DUSP19 DYNLT5 EPB42 ERMAP ESAM EYA3 F2RL2 FAM124B
FAM194C FCER1A FCER1G FEV FHL3 FLT4 FPR3 FREM1 GAB3 GAPT GART GATA1 GATA2 GBGT1 GCOM1 GCSAML GDF3 GFI1B GJA4 GJA5 GLRA3 GNG8 GP1BA GP6 GP9
GPR158 GPR171 GPR85 GRAP2 GRIK4 GTPBP8 GYPA GYPB GYPE HAUS6 HBB HBBP1 HBD HBE1 HBG2 HBQ1 HDC HEMGN HINFP HOXD13 HPGD HPGDS HPSE2 HTRA2 HYAL3
ICAM4 ICAM5 ICOS IGSF10 IGSF11 IL17B IL7 INKA1 IQSEC3 ITGA2B ITLN1 JAK2 KCNE3 KCNIP2 KEL KLF1 KLRG1 KRI1 KRT222 LAT LINC01565 LINC01590 LOC100009676 LOC100505702 LOC100505976
LOC100506597 LOC100506816 LOC100507039 LOC100507392 LOC100507568 LOC100652904 LOC144571 LOC219731 LOC257358 LOC284804 LOC285084 LOC285547 LOC339524 LOC386597 LOC388588 LOC390940 LOC439949 LOC91948 LRRC32 LRRC7 LRRC75A LST1 LTC4S LY6G6D LY6G6F
LYL1 MEX3B MGC14436 MLC1 MLIP MLLT3 MMRN1 MPIG6B MPL MRAP MS4A3 MS4A4A MTSS1 MTURN MYCT1 MYL4 MYLK3 MYLK4 MYO3B NAT8B NCR3 NFE2 NHEJ1 NINJ2 NMNAT3
NOSTRIN NPY1R NRGN NRXN2 NTRK1 NXF3 OR7D2 P2RY1 PDE3A PECAM1 PF4 PLCH1 PLEK PLVAP PPDPFL PRDM6 PRG2 PRKCQ PRKG2 PROK2 PSKH2 PTGER3 PTGIR PUM3 PWP2
RAB27B RAB6B RBM12B-AS1 RBPMS2 RCL1 RETN RFESD RGS18 RGS9 RHAG RHCE RHD RIC1 RIPOR3 RLN1 RLN2 RPUSD4 RUNX1 RUNX1T1 SAMD14 SAMSN1 SCARF1 SELP SH3GL3 SIGLEC16
SLA2 SLAMF8 SLC18A2 SLC19A1 SLC30A10 SLC34A1 SLC6A19 SMIM24 SPAG6 SPTA1 STAB1 STAR STARD8 STAT5A STXBP5 SUCNR1 TAL1 TESPA1 TF TFEC TFR2 TGM5 TIE1 TIPE2 TM6SF1
TMEM217 TMIGD2 TMPRSS3 TREML1 TREML2 TRIM10 TRIM15 TRPC3 TTTY14 TUBAL3 TUBB1 U2AF1 UROD USP24 USP44 WFDC1 WT1-AS YOD1 ZBTB11 ZBTB16 ZMAT5 ZNF202 ZNF560
